Hemosiderinuria
Homo sapiens, Human Phenotype Ontology gene annotations

The presence of hemosiderin in the urine.

Identifier: HP:0012543
Parent terms: is a Abnormal urine metabolite level

Genes with this phenotype in their diseases (2):
- KIF23 (kinesin family member 23): congenital dyserythropoietic anemia type 3 (OMIM:105600)
- PIGA (phosphatidylinositol glycan anchor biosynthesis class A): Paroxysmal nocturnal hemoglobinuria (ORPHA:447, frequent)
